# negative regulation of sarcomere organization

Organism: Gallus gallus
Source: Gene Ontology annotations
Aspect: biological process
Evidence codes: IEA electronic annotation

Any process that decreases the rate, frequency or extent of myofibril assembly by organization of muscle actomyosin into sarcomeres. The sarcomere is the repeating unit of a myofibril in a muscle cell, composed of an array of overlapping thick and thin filaments between two adjacent Z discs.

Genes annotated directly (1):
- CAV3 (caveolin 3): involved in, IEA

Identifier: GO:0060299
Synonyms: negative regulation of sarcomere organisation
Parent terms: is a negative regulation of cell development; is a negative regulation of cytoskeleton organization; is a regulation of sarcomere organization; is a negative regulation of organelle assembly; is a negative regulation of supramolecular fiber organization
Regulates: negatively regulates sarcomere organization
